Phenotype: impaired social recognition
Species: Mus musculus
Database: Mouse Genome Informatics, Mammalian Phenotype annotations of single-gene genotypes
Description: reduction in the ability of an individual to recognize another individual of the same species during repeated encounters
Identifier: MP:0021112
Synonyms: decreased social memory retention
Parent terms: is a abnormal social recognition

Genes whose perturbation gives this phenotype (6):
- Adnp (activity-dependent neuroprotective protein): Adnp<em1Goz>/Adnp<+> PMID:34865853
- Hnrnph2 (heterogeneous nuclear ribonucleoprotein H2): Hnrnph2<em2Jpat>/Y PMID:37463454
- Chmp4c (charged multivesicular body protein 4C): Chmp4c<tm1a(EUCOMM)Wtsi>/Chmp4c<tm1a(EUCOMM)Wtsi> PMID:39369944
- Frmd5 (FERM domain containing 5): Frmd5<em#Yuw>/Frmd5<em#Yuw> PMID:38228891
- Gigyf1 (GRB10 interacting GYF protein 1): Gigyf1<em1.1Xio>/Gigyf1<+> PMID:36924980
- Phf21b (PHD finger protein 21B): Phf21b<em1Mlwg>/Phf21b<em1Mlwg> PMID:35866480
